Disease: autosomal dominant nonsyndromic deafness 74
Species: Drosophila melanogaster
Database: Alliance of Genome Resources disease annotations
Description: An autosomal dominant nonsyndromic deafness that has material basis in heterozygous mutation in the PDE1C gene on chromosome 7p14.3.
Identifier: DOID:0112165
Synonyms: autosomal dominant deafness 74; DFNA74; HEARING LOSS, AUTOSOMAL DOMINANT 74
Parent terms: is a autosomal dominant nonsyndromic deafness
Evidence codes: IEA electronic annotation

Associated genes (1):
- Pde1c (Phosphodiesterase 1c): implicated via orthology, IEA based on PDE1C (Hsa)
